Organism: Homo sapiens
Source: Gene Ontology annotations
Aspect: biological process
Evidence codes: IDA direct assay

Genes annotated directly (1):
- NOD2 (nucleotide binding oligomerization domain containing 2): acts upstream of or within, IDA PMID:12527755 | involved in, IDA PMID:15998797

GO term: detection of muramyl dipeptide
The series of events in which a muramyl dipeptide stimulus is received by a cell and converted into a molecular signal. Muramyl dipeptide is derived from peptidoglycan.
Identifier: GO:0032498
Parent terms: is a response to muramyl dipeptide; is a detection of peptidoglycan
